phospholipid transport (GO:0015914)
Caenorhabditis elegans, WormEnrichr library Coexpression Predicted GO Biological Process 2018

Set type: genes predicted for the term from their co-expression with genes already linked to it

Genes (131):
ints-1, mrp-7, eel-1, vps-54, rle-1, agef-1, marc-6, pad-1, sqv-6, hgap-2, ego-2, par-4, klf-1, mca-3, cnt-1, T04A8.7, pph-5, mars-1, hxk-2, lpd-3, spl-3, R06F6.8, trpp-8, tank-1, pezo-1,
daf-2, twk-1, pod-2, rde-12, wrn-1, tbc-9, chc-1, zyg-8, Y47G6A.5, Y54E2A.4, pifk-1A, F44E7.4, smgl-1, dab-1, pigk-1, pitr-1, rde-1, unc-116, rsks-1, C01F1.6, catp-7, cmtr-1, hsp-90, npp-14, unc-16,
vps-11, ppk-3, hipr-1, skih-2, lin-41, rme-1, glo-4, skn-1, tftc-1, egl-10, ubr-1, rpl-7, eat-6, nsun-2, catp-6, dkf-2, smg-1, vps-35, bre-3, pmr-1, rbc-1, epg-5, acl-8, uba-1, letm-1,
tars-1, ncr-1, F55F10.1, Y54E10A.11, ears-1, dagl-2, phka-1, rme-8, T09F3.2, hpo-11, tsg-101, vps-13D, tbc-14, cyld-1, F46F11.1, kcc-2, hsp-1, scpl-1, gmps-1, ttc-7, itr-1, hsp-6, gcy-12, T05H10.1, hecd-1,
sel-2, vacl-14, unc-11, nhl-2, haf-2, uso-1, par-1, egl-4, cars-1, gcn-1, gap-3, zyg-9, rabx-5, fln-1, sma-10, farl-11, ipla-1, pgp-11, gop-1, K02F3.2, gcy-28, npp-9, psme-4, gon-2, nxf-1,
R05D3.12, cul-3, fbxl-3, cogc-1, sec-16A.1, lin-45
